# autosomal dominant cutis laxa 2

Organism: Mus musculus
Source: Alliance of Genome Resources disease annotations
Evidence codes: IEA electronic annotation

An autosomal dominant cutis laxa that has material basis in heterozygous mutation in the FBLN5 gene on chromosome 14q32.

Associated genes (1):
- Fbln5 (fibulin 5): implicated via orthology, IEA based on FBLN5 (Hsa)

Identifier: DOID:0070136
Synonyms: ADCL2
Parent terms: is a autosomal dominant cutis laxa
